Organism: Homo sapiens
Source: ChEA3 tissue library, muscle
Content: genes co-expressed with the factor in samples of this tissue

Co-expressed genes (300):
ATN1, BCL9L, PTPN23, MGRN1, CLCN7, ZMIZ2, ZDHHC8, RARA, FBRS, WIZ, CRTC1, FHIP2B, ARAP1, SCAF1, KMT2B, RANBP3, SYVN1, MINK1, ZBTB4, PIP5K1C, MLLT1, GIT1, CTDSP1, TNRC18, SAMD4B,
NCOR2, EEIG1, ABCA2, SLC35E2B, PSKH1, HDAC7, PIK3R2, ZNF512B, PPP6R1, LDB1, TBC1D9B, MED15, SORBS3, ZNF598, SKI, RAB11B, AP2A1, PHF1, INPP5E, DGCR2, PCNX3, SSH3, PPP1R12C, LZTS2, UPF1,
REXO1, LTBP3, HNRNPUL2-BSCL2, SETD1B, CNOT3, TSC22D4, MAPK7, NUCB1, ZNF446, RIPOR1, STARD3, SPPL2B, DVL3, ACAP3, RBCK1, PRR12, GRINA, PLXNB2, MRTFA, ZMIZ1, AP3D1, CIZ1, ANKRD13B, RING1, CRAMP1,
VPS9D1, AP2A2, PALM, GLIS2, MED16, GAA, INF2, GRN, MNT, ATXN2L, RAB3IL1, GPR137, SIX5, ABR, SCAMP4, RAI1, CSNK1D, PKN1, TBC1D10B, FKBP8, BTBD2, RELA, MEGF8, ZC3H3, ATP13A1,
TMEM184B, SPHK2, SGSH, MAP1S, ZDHHC1, PCGF2, CD81, TMEM259, CRTC3, CYB5R3, ZFP41, TRAF7, CAPN15, MBD6, PSAP, ARHGEF1, SF3A2, GLI4, TRIM8, AMDHD2, PIGQ, ARHGEF17, MROH6, CFAP410, FZR1,
SBF1, ANAPC2, FAAP100, NCDN, TPP1, SUPT5H, SIN3B, RP11-603B24.2, RIN3, ZC3H7B, IP6K1, TAF6, GIGYF1, WFS1, AEBP1, USP20, SETD1A, LRFN3, RAVER1, SRCAP, IDUA, MAN2B1, GNB2, PHF13, SSBP4,
TNPO2, SUFU, DMWD, DLGAP4, NPR2, CLSTN1, CLPTM1, ULK1, CNOT12, ZNF444, PI4KA, ARHGAP23, CTSD, PRRC2A, MGAT4B, PPP1R9B, SLC35H1, LRRC14, LRP10, SDF4, RUSF1, SH3GLB2, ZNF384, ABL1, NDOR1,
NUMBL, CDC42BPB, LRCH4, ATF6B, SEC16A, FLYWCH1, RAB11FIP5, XAB2, ZCCHC24, SLC38A10, TMEM240, CTIF, SLC9A1, ARSA, PKD1, NACAD, DVL2, CDK9, SLC26A11, GAS2L1, TSC2, TMEM129, SREBF1, TMEM175, ZNF707,
GNA12, ZBTB12, ANKRD11, CBX6, TMEM115, TMEM127, RFNG, CLIP3, CAPN1, CPSF1, KIFC2, CABIN1, INTS15, GRAMD4, NLGN2, LYNX1, SLC39A13, ZYX, ENTREP3, PIDD1, AGAP3, RP11-958N24.1, ZSWIM8, FGFR1, SYNGAP1,
ZNF862, PHRF1, RAB11FIP3, NISCH, ADAMTS13, SLC75A1, AC138969.4, SUPT6H, FAM234A, ZNF362, ERF, BRPF3, LMF1, MTA1, TFE3, SCAP, HPS1, SGSM2, TIMP2, PLXNB1, ATXN7L3, TAF1C, PGAP6, BICRA, ZFPM1,
TEPSIN, IQCE, SIRPA, HCG4P3, SELENON, ZFYVE21, GMEB2, VAC14, RGS11, CXXC1, PLBD2, ZNF580, TBC1D20, SCRIB, MROH1, MXD4, HCFC1, BCAR1, UBALD1, LZTR1, HIRA, HDAC10, ZNF219, PI4KB, CDIPT,
A4GALT, RTL5, LMF2, ZBTB22, HGSNAT, DGKQ, ADD1, RTL8C, CASKIN2, STRN4, CSNK1G2, DLG5, GPSM1, BAHCC1, AXIN1, TYK2, NADK, CSK, EGLN2, ZNF319, PACS1, LAMB2, SYMPK, CCDC102A, PRKD2

Transcription factor: CIC (capicua transcriptional repressor)
